Structure: large intestine crypt of lieberkuhn
Species: Mus musculus
Database: Alliance of Genome Resources curated wild-type expression
Identifier: EMAPA:35465
Parent terms: is a crypt of lieberkuhn; part of large intestine
Aspect: anatomical structure

Genes expressed here (12):
- Cdx1 (caudal type homeobox 1): (TS28, immunohistochemistry) PMID:11040183; (TS27, immunohistochemistry) PMID:11040183
- Parp1 (poly (ADP-ribose) polymerase family, member 1): (TS28, RNA in situ) PMID:18069692
- Gucy2c (guanylate cyclase 2c): (TS28, RNA in situ) PMID:8780725
- Cdx2 (caudal type homeobox 2): (TS28, western) PMID:7910823; (TS27, immunohistochemistry) PMID:11040183; 1 more
- Hnf4g (hepatocyte nuclear factor 4, gamma): (TS28, immunohistochemistry) PMID:10786614
- Lgr5 (leucine rich repeat containing G protein coupled receptor 5): (TS27, knock-in reporter) PMID:34348153; (TS28, knock-in reporter) PMID:17934449; 2 more
- Pdgfra (platelet derived growth factor receptor, alpha polypeptide): (TS28, knock-in reporter) PMID:34348153
- Adamts15 (ADAM metallopeptidase with thrombospondin type 1 motif 15): (TS28, immunohistochemistry) PMID:24220035
- Slc6a14 (solute carrier family 6 (neurotransmitter transporter), member 14): (TS28, RNA in situ) PMID:11447016
- Ripk3 (receptor-interacting serine-threonine kinase 3): (TS28, immunohistochemistry) PMID:25575566
- Sox9 (SRY (sex determining region Y)-box 9): (TS28, immunohistochemistry) PMID:34348153
- Lmo4 (LIM domain only 4): (TS28, immunohistochemistry) PMID:15805422
